microRNA set: AC051649.16
Species: Homo sapiens
Database: miEAA, NPInter precursor

microRNAs (1):
- hsa-mir-29c
